Organism: Homo sapiens
Source: Enrichr library Rare Diseases AutoRIF ARCHS4 Predictions
Set type: genes associated with a disease
Resource: https://amp.pharm.mssm.edu/geneshot/

Genes (200):
STXBP2, SLC22A7, TNFRSF1B, PLG, ABCG8, CTDSP1, UROC1, C4A, ACSM5, NPL, TRIM10, BCL3, KEL, TAL1, OSCAR, CERS2, PLEKHO2, C8A, ALAD, CYP4F3, RP5-966M1.6, C6, WDR81, MAFG, GYPC,
STK40, TMT1A, ARAP1, APOC1, ARHGEF2, CFHR5, SERPINC1, SPI1, CTSA, LRG1, STAT5A, NCOA4, PIK3R5, C3P1, MAN2B1, HPR, GAK, EMILIN2, FCGRT, ERMAP, LPIN2, HPD, FBRS, UGT2B4, RXRA,
CFHR3, HSD17B6, ACSL1, PIM1, OGFR, STOM, AHSP, MPP1, C4BPA, TSPO2, FOXO4, HAO1, OSBP2, CHMP4B, CYP2E1, FERMT3, CYP4A11, HPX, AFM, MAPKAPK2, ITIH1, TFR2, BLVRB, UGT1A4, F9,
BAAT, C1QC, ABCD1, CYP2C9, ITIH4, ASGR2, EPB42, DPYS, EIF2AK1, SIRPA, SDS, C8B, LAMP1, SAA4, RANBP10, MBL2, GYPA, NUCB1, TICAM1, VTN, UNC93B1, UGT2B7, SLC15A3, AKR1C4, ARG1,
PAH, FECH, PFKFB3, ANGPTL3, EPHX1, ADH6, HGD, EHBP1L1, CPB2, GYS2, OSGIN1, PIM3, PPP6R1, PLAUR, AMPD3, C9, WBP2, GLYCTK, APOC4-APOC2, CLCN7, HCK, NAPA, SBNO2, TNFAIP2, ANK1,
MAP2K3, ACAA1, TMEM127, RILP, GRINA, IKBKG, FTCD, TMEM63B, APOC2, CTSZ, CEBPB, SQOR, BCL2L1, NINJ1, MST1, USF2, MOB3C, CYP2C8, SLC2A2, ALDH4A1, ELL, MGAT1, TNIP1, USP12, KNG1,
CD68, ZC3H12A, MAT1A, XK, GAA, CYP8B1, MYO9B, RAB3IL1, RBM38, F2, ICAM1, RNF19B, F11, KLF13, FGB, RP4-608O15.3, SERPINA4, TRIM25, TGFB1, EHD1, TOM1, GRN, ORM1, DNM2, AGXT,
TPP1, SLC22A1, ELF4, PLEKHM2, PILRA, RAB5C, APOA5, TMBIM1, LILRB2, SLCO1B1, HPS1, FURIN, SLC25A47, PROC, DMTN, FTH1, HBM, TDO2, ORM2, MTND4P20, CREG1, RHOG, SLC66A2, ADH1A, AP5B1

Gene set: Kernicterus
